microRNA set: OFD1
Species: Homo sapiens
Database: miEAA, miRTarBase mature

microRNAs (2):
hsa-miR-17-5p, hsa-miR-26b-5p
